negative regulation of adenylate cyclase-activating G protein-coupled receptor signaling pathway
Nakaseomyces glabratus CBS 138, Gene Ontology annotations

Any process that stops, prevents or reduces the frequency, rate or extent of an adenylate cyclase-activating G protein-coupled receptor signaling pathway.

Identifier: GO:0106072
Synonyms: negative regulation of adenylate cyclase-activating G-protein coupled receptor signaling pathway
Parent terms: is a negative regulation of G protein-coupled receptor signaling pathway; is a regulation of adenylate cyclase-activating G protein-coupled receptor signaling pathway
Regulates: negatively regulates adenylate cyclase-activating G protein-coupled receptor signaling pathway
Child terms with annotated genes: negative regulation of adenylate cyclase-activating glucose-activated G protein-coupled receptor signaling pathway (2)
Aspect: biological process
Evidence codes: IEA electronic annotation

Genes annotated directly (1):
- CAGL0H07667g: acts upstream of or within, IEA

Further genes annotated to more specific terms (1):
- CAGL0F09075g
